Organism: Rattus norvegicus
Source: miEAA, MirGeneDB node locus precursor

microRNAs (3):
rno-mir-3544, rno-mir-511, rno-mir-770

microRNA set: Euarchontoglires
